DGKG
Homo sapiens, miEAA, miRTarBase mature

microRNAs (11):
hsa-miR-1277-5p, hsa-miR-1295b-3p, hsa-miR-190a-3p, hsa-miR-208a-3p, hsa-miR-208b-3p, hsa-miR-410-3p, hsa-miR-4789-5p, hsa-miR-499a-5p, hsa-miR-5011-5p, hsa-miR-6083, hsa-miR-8485
